# B-cell lymphoma

Organism: Homo sapiens
Source: Rat Genome Database disease ontology annotations
Further genes annotated only to more specific terms: 315
Evidence codes: EXP inferred from experiment; IAGP association of genotype and phenotype; IMP mutant phenotype; ISO sequence orthology; ISS sequence or structural similarity

A non-Hodgkin lymphoma that has material basis in B cells.

Genes annotated directly (26):
- ABCG2 (ATP binding cassette subfamily G member 2 (JR blood group)): susceptibility, IAGP PMID:21918980
- AICDA (activation induced cytidine deaminase): ISO PMID:17251349
- BCL2L2 (BCL2 like 2): disease progression, ISO PMID:28094768
- BCL6 (BCL6 transcription repressor): IAGP PMID:11821949
- BLM (BLM RecQ like helicase): IAGP from ClinVar PMID:17576681
- BRD2 (bromodomain containing 2): IMP PMID:14563639
- BTK (Bruton tyrosine kinase): treatment, IMP PMID:28348046; ISO PMID:25662332
- CBX7 (chromobox 7): ISO PMID:17374722
- CD40 (CD40 molecule): IMP PMID:20616215
- CSF2 (colony stimulating factor 2): treatment, ISO PMID:8469286
- CSF3 (colony stimulating factor 3): EXP from CTD PMID:11042651
- EAF2 (ELL associated factor 2): EXP from CTD PMID:20564326
- EZH2 (enhancer of zeste 2 polycomb repressive complex 2 subunit): ISS from MouseDO | severity, ISO PMID:23982173 | treatment, IMP PMID:29456795
- IL21R (interleukin 21 receptor): IAGP PMID:11821949
- JAK3 (Janus kinase 3): EXP from CTD PMID:24837469
- KAT5 (lysine acetyltransferase 5): severity, ISO PMID:17728759
- LGALS1 (galectin 1): ISO PMID:16733672
- MIR143 (microRNA 143): EXP from CTD PMID:17892514
- MIR145 (microRNA 145): EXP from CTD PMID:17892514
- NRAS (NRAS proto-oncogene, GTPase): EXP from CTD PMID:14633661
- PLAA (phospholipase A2 activating protein): IAGP from ClinVar PMID:16199547
- PTGS2 (prostaglandin-endoperoxide synthase 2): EXP from CTD PMID:14654083
- PTPN1 (protein tyrosine phosphatase non-receptor type 1): EXP from CTD PMID:24531327
- STAT5A (signal transducer and activator of transcription 5A): ISO PMID:27018255
- TNFSF8 (TNF superfamily member 8): EXP from CTD PMID:9058727
- TNFSF9 (TNF superfamily member 9): ISO PMID:10202049

Identifier: DOID:707
Synonyms: B-cell lymphocytic neoplasm; B-cell lymphomas; B-Cell Non-Hodgkin Lymphoma, Somatic; B-cell non-Hodgkins lymphoma
Parent terms: is a non-Hodgkin lymphoma; is a leukocyte disease
Child terms with annotated genes: mantle cell lymphoma (18); marginal zone lymphoma (8); follicular lymphoma (21); lymphoplasmacytic lymphoma (7); B-lymphoblastic leukemia/lymphoma (114); large B-cell lymphoma (61); mature B-cell neoplasm (195); Lymphoma, AIDS-Related (5); JOINT CONTRACTURES, OSTEOCHONDROMAS, AND B-CELL LYMPHOMA (1)
